Transcription factor: CREBL2 (cAMP responsive element binding protein like 2)
Species: Homo sapiens
Database: ChEA3 tissue library, brain
Content: genes co-expressed with the factor in samples of this tissue

Co-expressed genes (300):
PREPL, CPE, SERINC1, HPCAL4, NAPB, AK5, PPP3R1, HLF, GLS, GABARAPL1, PSD3, PRKACB, CNTN1, MBNL2, MAP3K5, PRNP, NAP1L2, PRKAR1A, RNF11, LONRF2, DNAJC6, GABRG1, ST8SIA3, TMOD2, SPARCL1,
PPP1R16B, SYN2, KLF9, GABRB2, MAPK1, IDS, ZNF365, AKAP11, GABRG2, SOWAHA, CHN1, EPS15, NSF, CADM2, KCNQ5, CALM1, DNM3, REPS2, VSNL1, RAB6A, SYT11, NR3C2, NR1D2, SV2B, SCN2A,
ITPR1, RTN4, NDFIP1, ADAM22, SNAP25, SORL1, KCNA2, MTURN, GAS7, SERPINI1, CLCN4, SYNPR, GABRA1, FRMPD4, FRRS1L, CLIP4, CHIC1, NEBL, PJA2, NALCN, YWHAG, SPTBN1, GUCY1B1, ATP9A, ATP8A1,
MOAP1, KIF5C, DKK3, MYO5A, IPCEF1, KRT222, IGIP, RAPGEF4, GDA, VXN, NECAB1, PRKCB, RTN3, LANCL1, OPCML, PPP2R2C, ARFGEF3, NCS1, YWHAH, KIAA0513, GLUD1, HTR5A, SPOCK3, MYRIP, RAPGEF5,
PNMA2, GAD2, SNAP91, OPTN, NEGR1, CRYM, RGS7BP, RAB6B, PTPN11, CDC50A, KCNMA1, DIRAS2, ARHGAP20, EFR3A, C1orf115, SGIP1, RASGEF1A, SLC1A1, PLPPR4, RGS7, ATP2A2, ARHGEF9, ATP1A2, ATP2B2, RGS4,
RAB11FIP4, NDRG4, HSPA12A, DTNA, ATP6V1C1, KBTBD11, RCAN2, DLGAP1, SCN2B, UNC13A, DLG2, MAP1A, SLC9A6, SARAF, GABBR1, NPTN, LMBRD2, CALM3, NAP1L3, PPP3CB, MRAS, SCRN1, GABRA2, CAMK2A, KCNC2,
PI4KA, ETNPPL, SUSD4, JADE2, RBFOX1, PRKCE, SPTAN1, GRM5, RAP1GAP2, KCNH1, PPP3CA, REEP5, STXBP5, SLC7A14, SVOP, KCNJ9, GPRASP1, EIF4A2, KCNK1, LMO3, TACC1, XK, OGFRL1, LSAMP, JAKMIP1,
RIMS1, KIF5A, SYP, KCNAB1, SHC3, UHMK1, MICU3, ATP1A1, GABRA4, TLCD4, CPLX2, ATP6V1A, SLC60A1, C11orf87, BCL2L2, SIRPA, BRINP2, ARPP19, COBL, SLC6A1, AQP4, CAMK4, FAM199X, GPR158, SH3GL2,
DNAJC5, CALN1, ARF3, SORBS1, PEX5L, PCDHGC5, SPTBN2, SNPH, KCNA1, ASTN1, CYRIA, GABRA5, VSTM2A, NMNAT2, ARHGEF12, ADGRF5, NRN1, SLC24A2, PHF24, PTER, SLC4A10, GLT1D1, PDZD2, GRAMD1B, CLSTN1,
BTBD1, DOCK3, DCTN1, RANBP3L, ZNF25, CTNNA2, ACSL6, RAB3C, SULT4A1, NDFIP2, DLG4, RIMS3, PRUNE2, OGDHL, HCN1, DOCK9, NCKAP1, WI2-1896O14.1, ABR, ERICH3, NIPAL3, SERINC3, C1orf216, ATP2B1, PPM1H,
NCEH1, MRO, TNR, SGTB, PDP1, SMARCA2, CRACDL, THRA, CDYL2, ANKH, MFSD6, INPP4A, NCDN, PAK1, NECAP1, HIVEP2, ATXN1, IL6ST, LDLRAD4, ARNT2, ATP2B3, GUCY1A2, FBXO41, RASGRF1, PNMA8A,
TPPP, EPDR1, PCP4L1, MRTFB, DCLK1, SYT1, ATP6V0A1, SPRYD3, CPEB3, RTN1, RAP2A, CREG2, ANK2, RAP1GAP, SLC12A5, NGEF, YPEL2, CNKSR2, CLASP2, GJB6, PDE2A, DOK6, SLC6A17, RXFP1, CACNB4
